Gene set: G55220VL
Species: Homo sapiens
Database: Enrichr library GlyGen Glycosylated Proteins 2022
Set type: proteins carrying a glycan
Resource: https://www.glygen.org/

Genes (29):
- LAMP1 (lysosome associated membrane protein 1)
- REN (renin)
- PLG (plasminogen)
- CD14 (CD14 molecule)
- HSP90B1 (heat shock protein 90 beta family member 1)
- PLAT (plasminogen activator, tissue type)
- PIGR (polymeric immunoglobulin receptor)
- BACE1 (beta-secretase 1)
- NAGA (alpha-N-acetylgalactosaminidase)
- APOB (apolipoprotein B)
- PTPRC (protein tyrosine phosphatase receptor type C)
- ITGA5 (integrin subunit alpha 5)
- TNC (tenascin C)
- ITIH4 (inter-alpha-trypsin inhibitor heavy chain 4)
- PSAP (prosaposin)
- GAA (alpha glucosidase)
- EGFR (epidermal growth factor receptor)
- TF (transferrin)
- C3 (complement C3)
- ITGB1 (integrin subunit beta 1)
- MPO (myeloperoxidase)
- EFNA1 (ephrin A1)
- LTF (lactotransferrin)
- CD2 (CD2 molecule)
- CSN1S1 (casein alpha s1)
- CD40LG (CD40 ligand)
- UMOD (uromodulin)
- CD59 (CD59 molecule (CD59 blood group))
- IFNG (interferon gamma)
